Organism: Homo sapiens
Source: Rat Genome Database disease ontology annotations
Evidence codes: IAGP association of genotype and phenotype; ISO sequence orthology

Genes annotated directly (3):
- BCL2 (BCL2 apoptosis regulator): ISO PMID:21085184
- F13A1 (coagulation factor XIII A chain): susceptibility, IAGP PMID:17408468
- MDM2 (MDM2 proto-oncogene): ISO PMID:21085184

Disease: priapism
A peripheral vascular disease characterized by blood trapped in the penis that is unable to drain.
Identifier: DOID:9286
Synonyms: mentulagra; priapisms
Parent terms: is a penile disease; is a peripheral vascular disease
